GO term: protein kinase C binding
Species: Candida albicans SC5314
Database: Gene Ontology annotations
Description: Binding to protein kinase C.
Identifier: GO:0005080
Synonyms: PKC alpha binding; PKC binding; PKC delta binding; PKC eta binding
Parent terms: is a protein kinase binding
Aspect: molecular function
Evidence codes: IBA biological aspect of ancestor

Genes annotated directly (1):
- ASC1 (40S ribosomal protein RACK1): enables, IBA
